Organism: Mus musculus
Source: Gene Ontology annotations
Aspect: cellular component
Evidence codes: IDA direct assay; IPI physical interaction

Genes annotated directly (4):
- Adgrv1 (adhesion G protein-coupled receptor V1): part of, IDA PMID:20502675; IDA PMID:25406310; IPI PMID:25406310
- Whrn (whirlin): part of, IDA PMID:20502675; IDA PMID:25406310; IPI PMID:25406310
- Ush2a (usherin): part of, IDA PMID:20502675; IDA PMID:25406310; IPI PMID:25406310
- Pdzd7 (PDZ domain containing 7): part of, IDA PMID:25406310; IPI PMID:25406310

GO term: USH2 complex
A protein complex composed of four proteins, loss of which results in Usher Syndrome type 2 (USH2 syndrome), a leading genetic cause of combined hearing and vision loss. This complex is conserved in many species; in mice, it is composed of USH2A, GPR98 (aka ADGRV1), WHRN, and PDZD7.
Identifier: GO:1990696
Synonyms: USH2 quaternary protein complex
Parent terms: is a protein-containing complex
